# impulse control disorder

Organism: Caenorhabditis elegans
Source: Alliance of Genome Resources disease annotations
Evidence codes: IEA electronic annotation

A disease of mental health that involves a failure to resist an impulsive act or behaviour that may be harmful to self or others.

Associated genes (2):
- ntr-2 (Nematocin receptor 2): implicated via orthology, IEA based on OXTR (Hsa)
- ntr-1 (G-protein coupled receptors family 1 profile domain-containing protein;Nematocin receptor 1): implicated via orthology, IEA based on OXTR (Hsa)

Further genes annotated to more specific terms (3):
amx-2, mab-5, ser-1

Identifier: DOID:10937
Synonyms: disruptive, impulse control, and conduct disorders
Parent terms: is a disease of mental health
Child terms with annotated genes: trichotillomania (1); Brunner syndrome (1); pathological gambling (1)
